Organism: Candida albicans SC5314
Source: Candida Genome Database phenotype annotations

Genes whose perturbation gives this phenotype (2):
- BOI2 (Boi2p): null, homozygous diploid, classical genetics, large central vacuole absent in germ tubes PMID:20402797
- VAC8 (protein anchor): null, homozygous diploid, classical genetics, vacuolar inheritance defect PMID:16467476

Phenotype: vacuolar distribution: abnormal
The localization and placement of vacuoles within a cell or between separating cells.
